recombinase activator activity
Rattus norvegicus, Gene Ontology annotations

Binds to and increases the activity of a recombinase.

Identifier: GO:0120230
Parent terms: is a enzyme activator activity
Aspect: molecular function
Evidence codes: IBA biological aspect of ancestor; ISO sequence orthology

Genes annotated directly (2):
- Rad51ap1 (RAD51 associated protein 1): enables, ISO
- Psmc3ip (PSMC3 interacting protein): enables, IBA
